Relations of Homo sapiens KCNMB4 in MSigDB transcription factor motif sets, through Pathway Commons

KCNMB4 has its expression controlled by MEF2A.